Disease: Stomatognathic Diseases
Species: Homo sapiens
Database: Rat Genome Database disease ontology annotations
Description: General or unspecified diseases of the stomatognathic system, comprising the mouth, teeth, jaws, and pharynx.
Identifier: DOID:9001349
Synonyms: dental disease; dental diseases; mouth and tooth diseases; stomatognathic disease
Parent terms: is a disease
Child terms with annotated genes: tooth disease (235); mouth disease (1160); Jaw Diseases (564); Pharyngeal Diseases (506); Temporomandibular Joint Disorders (24); Stomatognathic System Abnormalities (648)
Further genes annotated only to more specific terms: 1556
Evidence codes: EXP inferred from experiment

Genes annotated directly (2):
- FADD (Fas associated via death domain): EXP from CTD PMID:17656375
- FGF3 (fibroblast growth factor 3): EXP from CTD PMID:17656375
